Organism: Homo sapiens
Source: miEAA, miRTarBase mature

microRNAs (11):
hsa-miR-17-3p hsa-miR-4478 hsa-miR-7851-3p hsa-miR-671-5p hsa-miR-619-5p hsa-miR-3929 hsa-miR-6762-3p hsa-miR-6506-5p hsa-miR-106b-5p hsa-miR-6765-3p hsa-miR-5191

microRNA set: TXNRD2
